Organism: Homo sapiens
Source: miEAA, NPInter mature

microRNAs (2):
hsa-miR-4458, hsa-miR-4500

microRNA set: NONHSAG031030
